Organism: Caenorhabditis elegans
Source: ChIP-Atlas target genes
Method: ChIP-seq peaks within 1 kb of the transcription start site, averaged over public experiments; at most 1,000 genes are listed

Genes ranked by mean peak score (1000):
C55C3.8, frm-5.2, C26H9A.3, F39E9.14, srh-246, trf-2, Y80D4G.2, Y57G11C.8, clec-9, Y62E10A.3, Y8A9A.2, ugt-24, C49A9.6, sre-47, Y57G11C.1130, Y51B9A.5, Y71A12B.12, fbxa-75, clec-223, C53C11.4, Y62H9A.7, Y47H10A.4, K08D8.6, K08D8.1, ZK1053.2,
Y1A5A.1, C36E8.6, K08E7.8, T13G4.4, sdz-19, Y61B8B.3, C17H11.4, asp-19, str-52, srbc-20, Y23H5B.3, rgs-8.2, clc-23, slc-17.6, irld-1, nhr-141, fbxa-221, elk-2, rgs-8.1, F37B4.15, lin-8, lido-13, saeg-1, cka-2, F14F7.5,
hecd-1, clec-175, Y34D9A.8, ZC262.7, mrpl-37, lin-38, trpl-2, Y81B9A.2, lars-1, Y105C5A.10, R74.2, mai-2, B0546.4, srt-28, C24B9.3, Y41E3.13, Y51H4A.13, mpst-6, mpst-5, atg-3, Y55F3AM.9, W07G1.1, npp-20, hxk-3, nssp-50,
his-72, Y75B8A.33, F02E11.7, Y54F10BM.9, imb-3, pot-3, T04C9.2, T04C9.1, csp-2, F37F2.2, oac-12, nud-1, Y48G1C.8, F53A2.3, Y39B6A.7, egas-1, sri-40, lem-4, Y55F3BR.11, F53G12.9, F53G12.8, srw-82, C03B8.3, lin-13, mans-1,
ttr-57, F46B3.23, R11A5.6, hpo-29, Y73F8A.26, Y71H2AM.29, Y17G7B.8, scrm-6, Y24D9B.1, Y55F3BL.6, pqn-92, rol-1, srpa-72, sre-46, F08D12.12, F38C2.1, cyb-2.1, fnip-2, srv-21, K02H11.9, serp-1.2, hrg-6, fkb-1, ubc-8, ral-1,
spe-6, Y66D12A.21, ani-3, Y43F8C.13, ZK858.6, Y51A2D.13, col-111, R07H5.16, gck-1, Y43F8B.23, ergo-1, hmg-20, cest-25, T08B2.4, srw-84, C08F11.7, hpo-39, pck-2, mrps-10, ints-4, Y37D8A.16, ech-7, abt-2, agns-1, rbm-3.2,
rbm-3.1, exo-3, cdkl-1, Y43F11A.4, Y43F11A.1, evl-18, F34D10.4, snt-5, vrp-1, Y54G2A.28, pola-1, cpz-1, Y59A8A.8, Y47D3A.1, clec-12, F47G4.4, denn-4, smrn-1, fmo-2, ndx-4, nphp-2, rrf-2, cgh-1, C07H6.9, sap-140,
lin-15B, slr-2, hpo-28, fbxa-106, Y54B9A.1, ZK112.4, tra-3, srd-43, pes-4, ensa-1, dld-1, W03C9.2, W03C9.1, nspg-9, acs-13, B0238.9, ivph-3, D2030.2, Y71F9AL.7, Y71F9AL.25, ssp-28, R12B2.7, grl-15, fbxa-89, fat-1,
droe-4, Y75B8A.18, T26C11.2, col-45, pgk-1, hcp-4, xbx-4, C23H5.8, F53C11.5, irld-39, hpa-1, Y43F4A.4, txt-4, Y56A3A.7, Y39G10AR.11, srh-212, Y61A9LA.12, Y116F11B.17, F13A7.12, F13A7.11, lgc-26, W09C3.7, Y46G5A.34, Y46G5A.14, del-6,
ZK355.8, ZK355.2, Y105C5A.15, lon-3, inpp-1, ceh-10, F42A9.11, Y47G6A.13, srsx-6, eri-5, T05C7.9, col-52, angl-1, Y92H12BL.6, Y92H12BL.5, Y116A8C.43, W02H5.8, dph-7, F21A3.2, F21A3.11, Y54F10BM.12, thoc-7, Y59A8B.24, Y47G6A.33, Y47G6A.22,
dpm-1, snf-7, Y51A2B.5, Y51A2B.4, gtsf-1, T06A10.107, sms-3, cfap-36, afd-1, Y108G3AL.2, szy-2, jmjd-2, znf-236, gsox-1, rml-4, gsy-1, Y32B12B.2, Y32B12B.1, Y43F8A.2, C09B9.7, vamp-8, srv-11, lec-12, gpx-4, R12A1.3,
fbxa-77, fbxa-76, ippk-1, rcan-1, T06A10.2, copb-1, mab-21, C50A2.3, srg-38, ric-7, pigw-1, Y39A1A.2, ttr-51, tsen-2, sdz-33, Y60A9A.1, nhr-247, ZC434.3, ZC434.10, Y65A5A.2, srh-104, etr-1, acbp-6, Y55B1BL.1, soc-1,
snf-6, pmt-2, mtg-1, fbxb-24, Y38H8A.1, tsen-34, ndx-8, clec-63, clec-62, rab-7, mex-1, W03C9.5, C04B4.1, tig-2, F39G3.3, F10E7.2, spsb-1, ctg-1, C26B2.8, Y39A3CL.7, tba-7, cup-14, spd-5, npp-6, nhx-8,
enu-3.1, smrd-1, B0511.11, fbxb-79, maco-1, lin-42, ears-1, zyg-9, F22B5.6, Y49A3A.4, ztf-9, fat-2, rfth-1, ZK180.8, K06B4.4, faah-4, T04B8.1, Y53F4B.7, Y39G10AL.1, Y19D10A.5, C01B4.8, mekk-3, Y82E9BL.18, smr-1, nex-2,
srx-125, W04B5.5, W04B5.3, tpi-1, mrt-2, gly-4, tcl-2, F35F11.2, sws-1, fbp-1, csnk-1, cmtr-1, K09H9.5, rin-1, dip-2, ccr-4, uad-2, tank-1, ceh-91, Y38E10A.8, K12C11.3, C09E9.1, Y66D12A.24, F29A7.6, F29A7.3,
rpl-31, mel-28, enu-3.2, F54F2.6, F32B4.5, C50E3.6, fars-2, F08A8.8, src-1, Y48G10A.2, ulp-4, lips-15, lig-1, ceh-100, C29A12.1, F11A6.15, B0379.6, enu-3.6, nsph-1.2, F58D5.9, C47G2.4, nsun-2, Y82E9BR.14, pde-12, frm-1,
tads-1, mbk-2, F22D3.4, cdc-25.1, ZK287.7, unc-82, F01D5.8, viln-1, let-502, T22C1.11, srw-10, jtr-1, Y77E11A.7, Y65B4A.8, H14E04.2, C16C8.10, ego-2, Y53H1C.3, C04H5.7, smk-1, polh-1, efa-6, spp-23, glrx-10, Y53F4B.26,
Y34D9A.7, Y53G8B.1, ari-1.4, spp-21, Y46H3A.5, Y46H3A.4, E02H9.3, usp-39, nep-18, maa-1, lin-59, T25D3.4, K09H9.9, blos-1, best-18, alh-12, Y37F4.1, fbxo-11.2, npr-23, arl-13, mel-26, elks-1, Y26D4A.12, W09D10.4, pals-18,
ced-1, Y24D9A.7, T25D1.3, gtnt-27, Y37D8A.4, ttc-7, ddp-1, ave-1, Y54E5A.8, M01G5.1, K07C5.3, K07C5.13, enu-3.3, comt-3, Y71A12C.2, sld-2, pbo-1, larp-5, Y71H2AL.4, Y71H2AL.2, Y48G1C.6, par-1, lys-3, kqt-3, cyp-33C2,
hrg-10, nlp-40, BE0003N10.6, spe-15, srgp-1, gly-9, tln-1, clec-42, clec-246, W06G6.10, zyg-8, Y44E3A.1, Y105E8A.1, F36D4.5, sre-40, oef-1, cdd-2, abts-1, acr-17, F53E10.1, Y45F10A.7, maph-1.3, Y116A8A.6, Y116A8A.2, Y116A8A.150,
C36A4.4, C14A6.7, C14A6.6, daf-2, pipp-4P, Y71H2AM.1, uaf-2, itsn-1, mter-4, E02C12.12, fbxa-15, cnt-1, Y55F3BR.6, Y54G2A.11, rep-1, lit-1, M01H9.5, ntl-11, nop-1, nono-1, cyp-42A1, rhgf-3, B0205.1, mab-31, Y71G12B.25,
Y44A6C.2, ttm-1, aakg-1, Y18D10A.4, srh-170, nlp-56, nhr-236, R06A10.1, K08C9.2, dbd-8, lron-13, gly-11, gln-3, fbxa-24, nlp-69, nhr-114, sca-1, gei-4, clec-84, clec-83, eme-1, adpr-1, str-253, Y71H2B.4, F41B5.1,
nrde-2, Y47H9C.12, F21H12.3, F13E9.11, algn-10, K08D10.11, mtm-6, srlf-29, gly-8, cpf-2, pyk-1, glrx-3, figl-1, F53H1.3, T06A10.106, bckd-1A, F53H4.6, F16H6.9, lido-7, col-39, tlk-1, Y54F10BM.3, Y54F10BM.13, Y54G2A.45, grif-1,
Y1B5A.1, K09F6.13, K09F6.10, clec-250, Y54E2A.7, W10G11.19, T23F4.2, Y53G8AR.8, faxc-2, uaf-1, set-30, B0361.9, B0361.14, F01D5.5, C39F7.5, tbb-2, noca-1, abhd-14, K12H6.6, trm-2A, pph-5, gst-25, dlk-1, faxc-1, gly-5,
ape-1, Y56A3A.6, K04G2.7, enu-3.5, col-119, Y47D3A.20, W04D12.1, C07D8.5, mzt-1, arg-1, ZC404.1, T08B2.11, such-1, sre-43, duox-2, Y66D12A.16, Y48A5A.3, crh-2, F17A9.4, zwl-1, tim-1, rict-1, math-38, haf-3, algn-7,
Y75B8A.23, F57A10.2, zip-12, pri-2, ints-5, Y75B8A.63, Y38E10A.1, fbxa-194, fbxa-118, dhcr-7, K02F3.2, nefr-1, snr-6, sep-1, cdh-12, Y49E10.16, B0454.5, hgap-1, ebp-2, Y55B1BR.6, tric-1B.1, nhr-65, Y55D5A.4, F40G9.18, fbxa-215,
tre-5, toca-1, ZK228.3, K02D10.3, sop-3, Y71H2AM.3, Y73E7A.3, F07C6.4, cdh-9, Y34D9A.3, eakr-4, F37C4.8, rml-1, ceh-74, Y67D2.2, W09C3.8, W09C3.1, epg-9, Y76B12C.9, Y39E4B.13, Y39B6A.43, ttr-44, Y51F10.7, K11H12.9, F34H10.1,
strm-1, plx-1, fbxb-69, K02D10.2, Y73B3A.20, Y73B3A.1, srh-19, Y76B12C.4, Y42G9A.3, B0348.10, srh-130, ostb-1, clec-122, Y71G12B.31, Y67D2.5, W06G6.20, F08F1.4, pvf-1, osgn-1, dnj-15, F16B4.6, F16B4.5, Y41D4B.1, C53D6.6, Y37H9A.5,
F48E8.3, gcy-28, cpg-23, F54F11.1, C28C12.1, txt-14, ser-3, Y69A2AR.22, Y57G11C.20, Y49F6B.9, Y49F6B.19, Y22D7AL.4, nhr-49, fbxb-106, clec-146, clec-145, abhd-11.2, pph-4.2, Y49E10.4, M70.1, rev-3, his-73, Y37B11A.3, W09H1.4, W09H1.3,
kin-35, spig-14, Y37E11AM.4, T04A8.13, egl-8, Y48G8AL.13, K12C11.7, K12C11.6, egl-4, ZC395.11, Y25C1A.8, wago-4, F58G1.2, nssp-18, Y43F8C.11, W06G6.9, C34C12.8, C08E8.10, taf-6.1, fdgt-1, Y38F2AR.3, emb-4, cnc-7, age-1, Y69H2.17,
Y116A8C.9, F31B9.3, smim-14, unc-34, ser-4, R148.5, cox-5A, srxa-6, ebp-3, ebp-1, Y53G8AL.1, nhr-66, epg-3, atln-1, sri-67, srh-289, srh-288, clec-260, Y40B10A.9, Y105C5B.19, F46F11.7, ubxn-2, srg-34, pde-6, pacs-1,
Y95B8A.6, Y116F11B.8, K08C9.7, tufm-1, ttm-5, glb-31, maoc-1, lsy-12, acdh-12, Y54E2A.9, top-3B, pph-7, W10C4.1, ddx-46, nduf-6, natc-2, F22F7.7, Y71F9AL.10, Y48G8AL.12, mrps-35, egl-10, Y53G8AL.4, T24B8.3, T24A6.1, M04B2.4,
C04C3.4, chk-2, Y60A3A.19, Y57G7A.5, Y55F3BL.4, srz-32, sqv-6, nstp-5, gck-2, athp-2, Y37E11AL.2, T01G1.4, uso-1, srz-64, Y52B11A.19, Y38H8A.7, C06H5.8, ser-5, mca-3, dgn-3, Y41D4A.3, cima-1, Y79H2A.4, Y41C4A.12, wac-1.1,
W09D6.1, B0019.2, spe-47, clec-112, F36D1.5, C36B7.4, orai-1, lsy-22, dnsn-1, bpnt-1, Y73F8A.15, T23G5.2, C15F1.8, ssl-1, samt-1, ctl-2, zip-2, ptr-22, nrde-4, lron-15, dgat-2, lido-8, Y22D7AL.11, W03H9.1, srbc-79,
pqn-53, ced-2, Y92H12BL.1, M04C3.2, M01G12.2, B0250.5, zig-8, vps-41, srh-2, sre-9, snu-23, rom-4, phf-31, msp-32, idh-1, atad-3, Y87G2A.20, gphr-1, gid-1, Y52B11A.8, Y43H11AL.1, Y32G9A.3, W10C8.6, W02G9.4, C04B4.6,
cip-2A, perm-5, math-1, bath-24, Y39A3CL.4, C55C3.73, srsx-7, dph-2, col-79, ubc-19, par-4, kin-1, ekl-4, Y105E8A.13, mboa-6, ins-25, fbxb-58, clec-126, cec-7, dpsm-1, K07A3.3, pcbd-1, nape-2, hrde-4, gar-2,
Y50D4C.5, T27A1.1, rsd-2, pqn-42, Y51F10.3, dhs-13, Y60A3A.8, Y54G11A.14, sri-10, spds-1, nprt-1, nhr-79, nhr-41, nhr-145, fre-1, chaf-2, bris-1, Y75D11A.2, Y71G12B.30, Y53G8AR.5, Y46G5A.47, Y46G5A.18, fbxb-66, ced-3, Y54E2A.5,
K09H9.7, H06I04.6, smp-1, prdx-2, grh-1, duo-3, Y17D7C.1, thn-4, rsp-8, pqn-80, pqn-41, gsa-1, ddo-1, clec-33, Y43F8B.1, tmem-120, K02D10.8, C47A10.12, B0524.6, Y59A8B.21, test-1, Y65B4BL.3, supr-1, nhr-80, dnj-28,
F33H2.8, F33H2.3, wrt-5, nra-1, nhr-245, immp-2, fbxa-90, efl-1, eat-6, Y54G9A.5, Y54E2A.4, Y41D4B.14, W07B8.4, T16A9.3, K10G4.10, C31C9.9, pqn-87, orc-3, nhr-48, imp-1, gskl-2, fshr-1, fbxb-100, blos-7, Y57A10A.14,
aprt-1, K02D10.1, F37A8.2, F16B12.6, spd-1, pif-1, pars-1, kup-1, hsd-1, nhr-88, josd-1, Y71F9AL.2, T16G12.4, T16G12.3, T16G12.1, txt-8, asp-16, spat-2, kel-8, ins-36, fbxa-12, ceh-39, Y55F3AM.5, Y53H1A.7, thum-1

Factor: cec-3 (Chromo domain-containing protein cec-3)
